Organism: Homo sapiens
Source: miEAA, NPInter mature

microRNAs (18):
- hsa-miR-1224-3p
- hsa-miR-1236-3p
- hsa-miR-147b-3p
- hsa-miR-202-3p
- hsa-miR-204-5p
- hsa-miR-211-5p
- hsa-miR-2115-3p
- hsa-miR-328-3p
- hsa-miR-33b-3p
- hsa-miR-515-3p
- hsa-miR-516a-3p
- hsa-miR-516b-3p
- hsa-miR-519e-3p
- hsa-miR-550a-5p
- hsa-miR-593-3p
- hsa-miR-627-5p
- hsa-miR-6893-3p
- hsa-miR-924

microRNA set: LDB1
